congenital disorder of glycosylation type IIbb
Drosophila melanogaster, Alliance of Genome Resources disease annotations

A congenital disorder of glycosylation type II that is characterized by global developmental delay, severely impaired intellectual development, microcephaly, epilepsy, facial dysmorphism, and variable neurologic findings and that has material basis in homozygous mutation in the COG3 gene on chromosome 13q14.

Identifier: DOID:0051047
Synonyms: CDG2BB; CDG IIbb; CDGIIBB
Parent terms: is a congenital disorder of glycosylation type II; is a autosomal recessive disease
Evidence codes: IEA electronic annotation

Associated genes (1):
- Cog3 (Component of oligomeric golgi complex 3): implicated via orthology, IEA based on COG3 (Hsa)
